iModulon: HGT iModulon
Species: Acinetobacter baumannii AB5075
Database: iModulonDB, dataset precise139
Regulator: AbaM
Function: Manually annotated iModulon capturing genomic transposase genes and plasmid encoded genes associated with conjugation.
Category: Plasmid
Overlap with the known regulon: precision 21%, recall 16%
Method: independent component analysis of an RNA expression compendium
Expression variance explained: 0.60%

Member genes:
- ABUW_2965: hypothetical protein
- tniC (ABUW_3676): transposition helper protein C [Function unknown]
- tniB (ABUW_3677): transposition protein B [Replication, recombination and repair]
- tniA (ABUW_3678): transposase protein A [Replication, recombination and repair]
- ABUW_4002: hypothetical protein
- ABUW_4003: Zeta toxin family protein [Function unknown]
- ABUW_4007: hypothetical protein
- ABUW_4008: hypothetical protein
- ABUW_4009: hypothetical protein
- ABUW_4011: hypothetical protein
- ABUW_4019: hypothetical protein
- ABUW_4025: hypothetical protein
- ABUW_4026: hypothetical protein
- ABUW_4027: hypothetical protein
- ABUW_4028: Putative tellurique resistant protein [Inorganic ion transport and metabolism]
- ABUW_4029: hypothetical protein
- ABUW_4030: hypothetical protein
- ABUW_4031: hypothetical protein
- ABUW_4032: hypothetical protein
- ABUW_4033: hypothetical protein
- ABUW_4035: hypothetical protein
- ABUW_4036: hypothetical protein
- ABUW_4069: hypothetical protein [Post-translational modification, protein turnover,and chaperones]
- ABUW_4074: hypothetical protein
- ABUW_4080: hypothetical protein
- ABUW_4081: hypothetical protein
- ABUW_4082: hypothetical protein
- ABUW_4091: hypothetical protein
- ABUW_4093: hypothetical protein
- ABUW_4094: hypothetical protein
- ABUW_4095: Soluble lytic murein transglycosylase [Cell wall/membrane/envelope biogenesis]
- ABUW_4096: hypothetical protein
- ABUW_4097: hypothetical protein
- traL (ABUW_4098): TraL [Function unknown]
- traE (ABUW_4099): conjugative transfer system protein TraE [Function unknown]
- traK (ABUW_4100): conjugative transfer system protein TraK [Function unknown]
- traB (ABUW_4101): TraB pilus assembly family protein precursor [Function unknown]
- ABUW_4102: protein-disulfide isomerase [Post-translational modification, protein turnover,and chaperones]
- ABUW_4103: hypothetical protein
- traV (ABUW_4104): Membrane lipoprotein lipid attachment site precursor [Function unknown]
- traC (ABUW_4105): Type IV secretory pathway, VirB4 component [Intracellular trafficking, secretion, and vesicular transport]
- ABUW_4106: hypothetical protein
- ABUW_4107: hypothetical protein [Post-translational modification, protein turnover,and chaperones]
- traW (ABUW_4108): conjugative transfer protein [Function unknown]
- traU (ABUW_4109): TraU family protein precursor [Function unknown]
- trbC (ABUW_4110): conjugative transfer protein [Function unknown]
- traN (ABUW_4111): Mating pair stabilization TraN precursor [Function unknown]
- traF (ABUW_4112): conjugal transfer protein TraF [Energy production and conversion]
- ABUW_4113: hypothetical protein
- traH (ABUW_4114): TraH family protein [Function unknown]
- traG (ABUW_4115): TraG domain protein [Carbohydrate transport and metabolism]
- ABUW_4116: Lytic transglycosylase catalytic [Function unknown]
